GO term: malate:proton symporter activity
Species: Schizosaccharomyces pombe
Database: Gene Ontology annotations
Description: Enables the transfer of a solute or solutes from one side of a membrane to the other according to the reaction: malate(out) + H+(out) = malate(in) + H+(in).
Identifier: GO:0015366
Synonyms: malate:hydrogen symporter activity
Parent terms: is a malate transmembrane transporter activity; is a solute:proton symporter activity
Aspect: molecular function
Evidence codes: IDA direct assay; IMP mutant phenotype

Genes annotated directly (1):
- mae1 (plasma membrane malate/succinate:proton symporter Mae1): enables, IMP PMID:11526017; IDA PMID:1293882
